Organism: Drosophila melanogaster
Source: Gene Ontology annotations
Aspect: cellular component
Evidence codes: ISS sequence or structural similarity

Genes annotated directly (2):
- Gmppa: part of, ISS
- Gmppb: part of, ISS

GO term: GDP-mannose pyrophosphorylase complex
A protein complex capable of catalyzing the reaction of GTP and mannose-1-phosphate to form GDP-mannose. The complex is a homodimer in most bacteria and a heterodimer in most eukaryotes. In humans, it is composed of a catalytic beta subunit (GMPPB) and a regulatory alpha subunit (GMPPA).
Identifier: GO:0120508
Synonyms: GMPPA-GMPPB complex
Parent terms: is a transferase complex, transferring phosphorus-containing groups
